Organism: Homo sapiens
Source: MSigDB 2026.2.Hs, GO biological process

Members (24):
- BABAM2 (BRISC and BRCA1 A complex member 2)
- BARD1 (BRCA1 associated RING domain 1)
- BRCA1 (BRCA1 DNA repair associated)
- BRCA2 (BRCA2 DNA repair associated)
- BRCC3 (BRCA1/BRCA2-containing complex subunit 3)
- BRD4 (bromodomain containing 4)
- CCAR2 (cell cycle and apoptosis regulator 2)
- CRY1 (cryptochrome circadian regulator 1)
- CUL1 (cullin 1)
- ETAA1 (ETAA1 activator of ATR kinase)
- FBXO4 (F-box protein 4)
- FEM1B (fem-1 homolog B)
- MAP3K20 (mitogen-activated protein kinase kinase kinase 20)
- NEK1 (NIMA related kinase 1)
- PPP1R10 (protein phosphatase 1 regulatory subunit 10)
- RAD51 (RAD51 recombinase)
- RBX1 (ring-box 1)
- RFWD3 (ring finger and WD repeat domain 3)
- RPA2 (replication protein A2)
- SKP1 (S-phase kinase associated protein 1)
- TELO2 (telomere maintenance 2)
- TTI1 (TELO2 interacting protein 1)
- TTI2 (TELO2 interacting protein 2)
- WDR76 (WD repeat domain 76)

Gene list: GOBP_REGULATION_OF_DNA_DAMAGE_CHECKPOINT
regulation of DNA damage checkpoint
Exact source: GO:2000001
